Organism: Aspergillus nidulans FGSC A4
Source: Gene Ontology annotations
Aspect: biological process
Evidence codes: IBA biological aspect of ancestor

Genes annotated directly (1):
- ANIA_01238 (protein nup120): involved in, IBA

GO term: mRNA export from nucleus in response to heat stress
The directed movement of mRNA from the nucleus to the cytoplasm during a heat stimulus, a temperature stimulus above the optimal temperature for the organism; in particular, a process that enables an organism withstand exposure to temperatures that would otherwise lethally impair poly(A)+ mRNA-nucleus export.
Identifier: GO:0031990
Synonyms: mRNA export from cell nucleus during heat stress
Parent terms: is a mRNA export from nucleus; is a cellular response to heat; is a response to nitrogen compound
